Gene group: N-acetylmuramoyl-l-alanine amidases (NAMAA)
Species: Drosophila melanogaster
Database: FlyBase gene groups
Identifier: FBgg0001305
Parent terms: subgroup of Carbon-nitrogen hydrolases of linear amides (CNHLA)

Members (6):
PGRP-LB, PGRP-SB1, PGRP-SB2, PGRP-SC1a, PGRP-SC1b, PGRP-SC2
